Organism: Homo sapiens
Source: Gene Ontology annotations
Aspect: molecular function
Evidence codes: IBA biological aspect of ancestor; IMP mutant phenotype; NAS non-traceable author statement

Genes annotated directly (1):
- GJA5 (gap junction protein alpha 5): enables, NAS PMID:15044680; IMP PMID:16790700; IMP PMID:20606116; IMP PMID:23348765; 1 more

GO term: gap junction channel activity involved in atrial cardiac muscle cell-AV node cell electrical coupling
A wide pore channel activity that enables a direct cytoplasmic connection from an atrial cardiomyocyte to an AV node cell. The gap junction passes electrical signals between the cells contributing to cardiac conduction.
Identifier: GO:0086076
Synonyms: gap junction channel activity involved in atrial cardiomyocyte-atrioventricular node cell electrical coupling
Parent terms: is a gap junction channel activity involved in cardiac conduction electrical coupling
